Set: heyl
Species: Homo sapiens
Database: Harmonizome dataset GeneRIF Biological Term Annotations
Description: hes-related family bHLH transcription factor with YRPW motif-like. This gene encodes a member of the hairy and enhancer of split-related (HESR) family of basic helix-loop-helix (bHLH)-type transcription factors. The sequence of the encoded protein contains a conserved bHLH and orange domain, but its YRPW motif has diverged from other HESR family members. It is thought to be an effector of Notch signaling and a regulator of cell fate decisions. Alternatively spliced transcript variants have been found, but their biological validity has not been determined. [provided by RefSeq, Jul 2008] (NCBI Entrez Gene Database, 26508)
Set type: biological term
Association: gene-biological term associations from literature-supported statements describing functions of genes
Measurement: association by literature curation

Genes (2):
HEYL, AR
